Kinase: CAMKK2 (calcium/calmodulin dependent protein kinase kinase 2)
Species: Homo sapiens
Database: KEA3, ARCHS4.coexp library
Content: genes co-expressed with the kinase across public RNA-seq samples

Co-expressed genes (300):
RAP1GAP, HPCA, RAB3A, MGAT5B, DDN, ATP13A2, GNAO1, SLC6A17, PACSIN1, SIRPA, CALM1, KIAA0513, APLP1, LMTK3, GIT1, NSF, SYNGR1, KCNAB2, OPCML, KIF1A, DAB2IP, APBB1, ATP2B3, SLC6A7, SYT2,
KCNA2, KCNT1, ACAP3, PDXP, SLC12A5, SPTAN1, LMTK1, RIMS4, SPTBN2, PRKCZ, FAM163B, NPTXR, GABRD, LRTM2, RBFOX1, IQSEC3, MTSS2, IGSF8, BTBD2, FAT2, CALN1, ARHGDIG, PRKCB, GDI1, ABCA2,
CLCN4, CDK5R2, HPCAL4, SV2A, CPLX1, SYT7, CHN1, IQSEC2, KIF5A, SEPTIN5, NDRG4, VSNL1, MAPK8IP1, CLSTN1, ARHGEF4, TMEM151B, NRGN, DLGAP1, FAIM2, SCAMP5, RPH3A, SRCIN1, ZER1, EEF1A2, B3GAT1,
PDZD4, LGI3, CHST1, PKD1, FAM219A, MAPRE3, KCNJ9, PRRT2, PIP4K2B, SPOCK2, PPFIA4, PAQR6, RAB6B, ARHGEF25, PRRT1, CHRM1, KCNC3, ADD1, SH3GL2, STMN3, OLFM1, RBFOX3, ATP9A, AK5, SYN1,
KCNJ4, NMNAT2, MADD, YWHAG, DGKZ, ATP2B2, ZBTB18, SNCB, UNC13A, CA11, DYNLL2, CADPS2, KIF3C, NDRG2, JPH4, SYN2, MAPK11, MPPED1, SV2B, ATN1, MINK1, HCN2, TMOD2, SCN2B, NFIX,
PRKCG, MGAT3, MAP3K10, ATP6V0A1, NCDN, TNK2, PAK1, TIAM1, KCTD2, TOM1L2, CAMK2A, GALNT9, SCN4B, SBF1, RUNDC3A, SULT4A1, ITPK1, CPLX2, ATP1A3, DNAJB2, CASKIN1, TLE5, TOLLIP, NXPH3, TMEM59L,
IQSEC1, ASPNAT, FBXO41, NGEF, CEND1, CADM3, PTK2B, CAMK2B, JPH3, DNAJC5, PPP1R9B, ARF3, KCNQ2, CBLN3, PSD3, GRIN1, SLC25A22, PNMA8B, KCNC1, NAPB, PPFIA3, SCN1B, CAMK1D, KIFC2, PHYHIP,
DIRAS1, SEPTIN4, KNDC1, TUBB4A, PI4KA, TTBK1, RAPGEF4, AGAP2, SEPTIN8, HAPLN4, FAM131B, PANX2, CACNG7, CLSTN3, NAP1L2, DCTN1, ATXN7L3, CBX7, MTURN, ZNF365, PPP2R2C, BCL2L2, SPTBN4, BRSK2, RAPGEF5,
BRSK1, PHF24, RTN3, ADAM11, AGAP3, IDS, VAMP2, MAPT, STX1B, LRRC4B, GPR158, NCS1, KBTBD11, SLC17A7, PLEKHB1, SKI, PRKAR1B, PPP2R5B, PIANP, SNPH, CAMKK1, SEPTIN3, GRM4, ADCY1, CLIP3,
STXBP1, KLC2, NPTX1, CAMK2N1, CDH22, RGS11, ADGRB2, SLC8A2, NISCH, CRTC1, DMTN, CNTNAP1, THRA, GSK3A, PRR35, CALM3, DUSP8, SNAP91, LYNX1, DOCK3, CABP1, NYAP1, PIP5K1C, MAPK8IP2, PLEKHM2,
RIMS3, DNM1, UNC5A, TEF, KCNS1, RNF112, MAPK8IP3, TPPP, ENO2, TMEM151A, MAP1A, WBP2, RASGRF1, MDGA1, GABRA6, GPR162, SYP, DNAJC6, FBXL16, MBP, SNAP25, MCF2L, CTIF, ADGRL1, ABR,
NRXN2, SLC25A23, PPP3R1, BSN, CBLN1, CAMTA2, KCNA1, PSD, RAB11FIP4, GOLGA7B, SMIM10L2A, GNB1, GABBR1, NACC2, FAM168A, PREPL, KCNH3, GRIN2C, DIRAS2, DLG4, ADAM22, PITPNM3, GAS7, PALM, EPB41L1
